Organism: Mus musculus
Source: Rat Genome Database disease ontology annotations
Evidence codes: IAGP association of genotype and phenotype; ISO sequence orthology

Genes annotated directly (1):
- Fgd4 (FYVE, RhoGEF and PH domain containing 4): IAGP from MouseDO; ISO from CTD; ISO from OMIM; 1 more

Disease: Charcot-Marie-Tooth disease type 4H
A Charcot-Marie-Tooth disease type 4 that has material basis in mutations in the gene encoding frabin (FGD4).
Identifier: DOID:0110192
Synonyms: Charcot-Marie-Tooth disease, autosomal recessive, type 4H; Charcot-Marie-Tooth disease, demyelinating, autosomal recessive, type 4H; Charcot-Marie-Tooth disease, demyelinating, type 4H; Charcot-Marie-Tooth neuropathy, type 4H; CMT4H; FGD4-RELATED CONDITION
Parent terms: is a Charcot-Marie-Tooth disease type 4; is a autosomal recessive disease
